Relations of Homo sapiens HDLBP in MSigDB transcription factor motif sets, through Pathway Commons

HDLBP has its expression controlled by GTF3A; MAFG; NFE2L1; SP1; TCF3.